YKT6
Homo sapiens, Enrichr library BioPlex 2017

Set type: proteins that physically interact with the named protein or belong to its complex
Resource: http://bioplex.hms.harvard.edu/

Genes (13):
STX11, PTAR1, AARSD1, STX3, STX12, CHRNA9, C1QL1, FNTB, ARL6IP6, TAS2R41, STX7, RABGGTA, RABGGTB
